Hemitrygon laosensis: curated Gene Ontology annotations
Source: UniProt-GOA
Evidence codes: ISS sequence or structural similarity

mitochondrial inner membrane (cellular component, GO:0005743)
- mt-cyb (Cytochrome b): located in, ISS
